# hypogonadotropic hypogonadism 8 with or without anosmia

Organism: Rattus norvegicus
Source: Rat Genome Database disease ontology annotations
Evidence codes: ISO sequence orthology; ISS sequence or structural similarity

A hypogonadotropic hypogonadism that has material basis in homozygous or compound heterozygous mutation in the KISS1R gene on chromosome 19p13, sometimes in association with mutation in other genes.

Genes annotated directly (1):
- Kiss1r (KISS1 receptor): ISO from OMIM; ISO from ClinVar PMID:23643382; ISS from MouseDO

Identifier: DOID:0090074
Synonyms: HH8
Parent terms: is a autosomal recessive disease; is a hypogonadotropic hypogonadism; is a Olfaction Disorders
